GO term: C-5 sterol desaturase activity
Species: Candida tropicalis MYA-3404
Database: Gene Ontology annotations
Description: Catalysis of the reaction: 5,7,24(28)-ergostatrienol + O2 + NADPH = 5,7,22,24(28)-ergostatetraenol + 2 H2O + NADP+.
Identifier: GO:0000248
Synonyms: sterol-C5-desaturase activity
Parent terms: is a sterol desaturase activity
Aspect: molecular function
Evidence codes: IEA electronic annotation

Genes annotated directly (1):
- ERG3 (C-5 sterol desaturase): enables, IEA
